negative regulation of interleukin-17-mediated signaling pathway
Canis lupus familiaris, Gene Ontology annotations

Any process that stops, prevents or reduces the frequency, rate or extent of interleukin-17-mediated signaling pathway.

Identifier: GO:1903882
Synonyms: down regulation of IL-17-mediated signaling pathway; down regulation of IL-17-mediated signalling pathway; down regulation of interleukin-17-mediated signaling pathway; down regulation of interleukin-17-mediated signalling pathway; down-regulation of IL-17-mediated signaling pathway; down-regulation of IL-17-mediated signalling pathway
Parent terms: is a negative regulation of cytokine-mediated signaling pathway; is a regulation of interleukin-17-mediated signaling pathway
Regulates: negatively regulates interleukin-17-mediated signaling pathway
Aspect: biological process
Evidence codes: IEA electronic annotation

Genes annotated directly (1):
- USP25 (ubiquitin specific peptidase 25): involved in, IEA
